Organism: Homo sapiens
Source: ChEA3 tissue library, osteoblast
Content: genes co-expressed with the factor in samples of this tissue

Co-expressed genes (300):
IQGAP1, CLTC, RELCH, TMTC3, MTDH, CRYBG3, BTBD7, SLC35B4, TNPO3, MAPK1, UBR1, IBTK, EXOC8, DNAJC3, MYO5A, PIK3R4, PTAR1, USP24, KLHDC10, LMTK2, SBNO1, LEMD3, SETD7, AP1G1, UGGT1,
CAMSAP2, MYO9A, OPA1, SPAG9, ASXL2, ZNF41, TAOK1, UBR3, DMXL2, MAN1A2, MAP1A, EXOC5, INO80D, BRD10, AFF4, GAPVD1, ZNF398, ASH1L, PBRM1, ARHGAP35, AKAP11, RAB3GAP2, ATP7A, EPRS1, TRIP11,
ZNF132, ZNF148, SPTLC2, RP11-113D6.10, STAM, WDR47, WDR7, ZBTB41, ATR, ATRN, CHM, TNKS2, SMARCAD1, PRR14L, ZNF518A, USP47, ZCCHC14, BAG5, ARMCX5, KLHL9, STRN, JAK2, ZBTB14, FER, UFL1,
LNPEP, SEC31A, NUFIP2, RAPGEF2, CCSER2, UBE3A, INO80, KIDINS220, ANO6, SKIC3, ZNF81, TTC3, GALNT4, TXNRD3, HEATR5B, CAMSAP1, VANGL1, LTN1, DDI2, ZYG11B, USP38, CUL5, NSUN3, ZXDA, FRYL,
SPOPL, CASD1, CAMK2D, ZFP30, TPP2, EXOC1, CMTR2, UBE4A, CLOCK, DYRK2, DICER1, FAT1, ZNF136, KIFAP3, NR2C2, DNAJC13, HECTD1, LAMC1, ATG2B, KLF12, TMED7, ANKIB1, RBM12B, ZNF304, ARFGEF1,
ANKRD17, TMEM181, ZXDB, PDS5A, FKBP15, ANKRD50, GSK3B, RANBP2, MTMR9, ZMPSTE24, ZNF407, PABPC5, CANX, MAP3K2, TMED8, ARFIP1, GPATCH2L, TET2, LINS1, HOOK3, MED13, AHNAK, HDLBP, RPS6KC1, USP9X,
KIF1B, BRAF, ZMYM4, USP34, STAG1, EDEM3, ASTE1, LRRC58, RAB11FIP2, WASHC5, PIGM, MACO1, SRPK2, MAGI3, PIKFYVE, TMX2P1, TRAPPC10, MSL2, COP1, ZNF644, SECISBP2L, TRAPPC8, SLK, ZNF236, PHF20L1,
ELMOD2, SETX, CDK12, KAT6A, RAB10, TASOR2, SMG1, DHX29, SH3GL1P1, EEA1, KIF16B, TRIP12, LCOR, ANKRD12, DNAJC27, POLR3B, WDFY3, KMT2C, RAB6A, FHIP2A, SYNJ1, RNF216, ARHGEF6, CEP350, ZNF433,
UBE3C, AMOTL1, LMBR1, ZNF57, LCA5, MIB1, CSDE1, KDM1B, MYO1B, ZNF587B, RLIM, RAD50, FOXN2, ARID2, KMT2A, ZFP69, NTAN1P2, XPO4, GTF2A1, SLC9A6, FNDC3B, MAP9, CLCN3, ANO10, EFR3A,
UGGT2, RBAK, DOCK7, B3GLCT, ICE1, TNKS, SOS2, SHOC2, SLC39A6, PPIP5K2, ATXN1, CASK, GNA13, AKAP9, ARFGEF2, SPECC1L, XPR1, KLHL20, GNAQ, TRAPPC11, MFAP3, HIPK1, TMED10, ERCC6L2, BCLAF1,
NIPBL, ZNF14, ALMS1, SYNE1, ZNF823, PLEKHA8, MORC3, MON2, MYOF, ZC3H11A, RIF1, DDX6, SLC30A9, ZKSCAN2, PRKAR2A, MTMR12, MKLN1, SLC39A9, STAM2, HEATR1, OSBPL8, JAK1, TM9SF2, GCC1, ZNF845,
ESYT2, SPTLC1, KIF13A, PDZD8, ARHGAP31, TAF2, MTPN, ZDHHC21, INTS2, PIK3CA, TTC3P1, GOLIM4, CPNE8, SATB2, DENND1B, ZNF25, MAPK6, DOCK1, PANX1, RNF111, MICU3, ASB7, ZNF542P, ZBTB6, DIP2C

Transcription factor: PRDM10 (PR/SET domain 10)
